Disease: retinitis pigmentosa 101
Species: Homo sapiens
Database: Alliance of Genome Resources disease annotations
Description: A retinitis pigmentosa charaterized by macular edema, mild intraretinal pigment migration, and eventual widespread retinal atrophy that has material basis in compound heterozygous or homozygous mutation in the CLN3 gene on chromosome 16p12.
Identifier: DOID:0061299
Synonyms: RP101
Parent terms: is a autosomal recessive disease; is a retinitis pigmentosa
Evidence codes: IAGP association of genotype and phenotype

Associated genes (1):
- CLN3 (CLN3 lysosomal/endosomal transmembrane protein, battenin): implicated, IAGP
